Organism: Homo sapiens
Source: Enrichr library Rummagene signatures
Set type: gene sets mined from supplementary tables of open-access papers
Resource: https://rummagene.com/

Labelled up (13):
- BCL2A1 (BCL2 related protein A1)
- CD74 (CD74 molecule)
- CKLF (chemokine like factor)
- CLEC4A (C-type lectin domain family 4 member A)
- HLA-DRB1 (major histocompatibility complex, class II, DR beta 1)
- HLA-DRB3 (major histocompatibility complex, class II, DR beta 3)
- HLA-DRB4 (major histocompatibility complex, class II, DR beta 4)
- HLA-DRB5 (major histocompatibility complex, class II, DR beta 5)
- NCF2 (neutrophil cytosolic factor 2)
- PTGER4 (prostaglandin E receptor 4)
- RNASE6 (ribonuclease A family member 6)
- RUBCNL (rubicon like autophagy enhancer)
- SAMSN1 (SAM domain, SH3 domain and nuclear localization signals 1)

Gene list: PMC9899888-DataSheet 1.csv--DR-Down DN-Up AS-Up
Study: PMC9899888
